Organism: Danio rerio
Source: Gene Ontology annotations
Aspect: biological process
Evidence codes: IBA biological aspect of ancestor; IDA direct assay; IEA electronic annotation; IMP mutant phenotype; ISS sequence or structural similarity

Genes annotated directly (4):
- cacna1fa: involved in, IBA
- cacna1g: involved in, IEA
- trpv6 (transient receptor potential cation channel, subfamily V, member 6): acts upstream of or within, IMP PMID:19073903
- micu1: involved in, ISS

Shown not to apply (1):
- cacna1sa: acts upstream of or within, IDA PMID:27793347

Further genes annotated to more specific terms (4):
cacna1da, cacna1fb, cacna1hb, trpv4

GO term: calcium ion import
The directed movement of calcium ions into a cell or organelle.
Identifier: GO:0070509
Synonyms: calcium ion uptake
Parent terms: is a calcium ion transport
Child terms with annotated genes: calcium ion import across plasma membrane (5)
